# microtubule depolymerization

Organism: Rattus norvegicus
Source: Gene Ontology annotations
Aspect: biological process
Evidence codes: IBA biological aspect of ancestor; IDA direct assay; IEA electronic annotation; IMP mutant phenotype; ISO sequence orthology; ISS sequence or structural similarity; TAS traceable author statement

The removal of tubulin heterodimers from one or both ends of a microtubule.

Genes annotated directly (9):
- Arhgef1 (Rho guanine nucleotide exchange factor 1): involved in, IMP PMID:20858895
- Ccn2 (cellular communication network factor 2): involved in, IMP PMID:20858895
- Htt (huntingtin): involved in, IMP PMID:20858895
- Kif2b (kinesin family member 2B): involved in, ISS; IEA; ISO
- Kif2c (kinesin family member 2C): involved in, ISO
- Rhoa (ras homolog family member A): involved in, IMP PMID:20858895
- Sgk1 (serum/glucocorticoid regulated kinase 1): involved in, IDA PMID:16982696
- Smn1 (survival of motor neuron 1, telomeric): acts upstream of or within, ISO
- Stmn1 (stathmin 1): acts upstream of or within, ISO | involved in, TAS PMID:9788875; IBA; ISO

Genes annotated directly: involved in, IBA; IEA; ISO (4):
Kif18a, Nckap5l, Kif18b, Kif24

Genes annotated directly: involved in, IBA (6):
- Katnb1 (katanin regulatory subunit B1)
- LOC102546674 (uncharacterized LOC102546674)
- Stmn2 (stathmin 2)
- Stmn3 (stathmin 3)
- Stmn4 (stathmin 4)
- Stmnd1 (stathmin domain containing 1)

Shown not to apply (1):
- Kif14 (kinesin family member 14): involved in, ISO

Further genes annotated to more specific terms (2):
Ccsap Kif19

Identifier: GO:0007019
Synonyms: microtubule disassembly; microtubule shortening
Parent terms: is a microtubule polymerization or depolymerization; is a protein depolymerization; is a supramolecular fiber organization
Child terms with annotated genes: cytoplasmic microtubule depolymerization (1); plus-end specific microtubule depolymerization (1); mitotic spindle microtubule depolymerization (1)
